# spinal cord cervical region

Organism: Mus musculus
Source: Alliance of Genome Resources curated wild-type expression
Aspect: anatomical structure

Genes expressed here (53):
- Slc18a3 (solute carrier family 18 (vesicular monoamine), member 3): (TS26, RNA in situ) PMID:11156606; (TS23, RNA in situ) PMID:11156606
- Isl1 (ISL1 transcription factor, LIM/homeodomain): (TS21, immunohistochemistry) PMID:23103965; (TS21, immunohistochemistry) PMID:9865699; 4 more
- Isl2 (insulin related protein 2 (islet 2)): (TS25, immunohistochemistry) PMID:23103965; (TS20, immunohistochemistry) PMID:23103965
- Hoxc6 (homeobox C6): (TS20, immunohistochemistry) PMID:23103965
- Ptn (pleiotrophin): (TS22, RNA in situ) PMID:23103965; (TS20, RNA in situ) PMID:23103965
- F2r (coagulation factor II thrombin receptor): (TS28, RT-PCR) PMID:10952021; (TS28, RNA in situ) PMID:10952021
- Hoxc5 (homeobox C5): (TS20, immunohistochemistry) PMID:23103965
- Rbp1 (retinol binding protein 1, cellular): (TS22, RNA in situ) PMID:10449983; (TS20, RNA in situ) PMID:10449983
- Lypd1 (Ly6/Plaur domain containing 1): (TS20, RNA in situ) PMID:23103965
- Hoxa5 (homeobox A5): (TS20, immunohistochemistry) PMID:23103965; (TS23, immunohistochemistry) PMID:23103965; 2 more
- Plp1 (proteolipid protein (myelin) 1): (TS26, RNA in situ) PMID:9272636
- Crabp2 (cellular retinoic acid binding protein II): (TS20, RNA in situ) PMID:10449983; (TS22, RNA in situ) PMID:10449983
- Tafa1 (TAFA chemokine like family member 1): (TS28, knock-in reporter) PMID:32123192
- Shh (sonic hedgehog signaling molecule): (TS20, RNA in situ) PMID:16968815
- Fgfr3 (fibroblast growth factor receptor 3): (TS22, RNA in situ) PMID:12441294; (TS21, RNA in situ) PMID:12441294; 2 more
- Crabp1 (cellular retinoic acid binding protein I): (TS22, RNA in situ) PMID:10449983; (TS20, RNA in situ) PMID:10449983
- Gfap (glial fibrillary acidic protein): (TS26, RNA in situ) PMID:12441294
- Chat (choline O-acetyltransferase): (TS21, RNA in situ) PMID:9865699
- Mapre3 (microtubule-associated protein, RP/EB family, member 3): (TS21, western) PMID:34983065
- Pdgfra (platelet derived growth factor receptor, alpha polypeptide): (TS26, RNA in situ) PMID:12441294; (TS27, RNA in situ) PMID:12441294
- Mapk8 (mitogen-activated protein kinase 8): (TS21, western) PMID:34983065
- Foxp1 (forkhead box P1): (TS20, immunohistochemistry) PMID:23103965; (TS21, immunohistochemistry) PMID:23103965; 1 more
- Hoxc8 (homeobox C8): (TS20, immunohistochemistry) PMID:23103965
- Mobp (myelin-associated oligodendrocytic basic protein): (TS26, RNA in situ) PMID:9272636; (TS28, RNA in situ) PMID:9272636; 1 more
- Ache (acetylcholinesterase): (TS28, RNA in situ) PMID:9223334
- Mpl (Mpl proto-oncogene, thrombopoietin receptor): (TS27, immunohistochemistry) PMID:20667107; (TS28, immunohistochemistry) PMID:20667107; 1 more
- Rtn4 (reticulon 4): (TS20, RNA in situ) PMID:23103965
- Mnx1 (motor neuron and pancreas homeobox 1): (TS20, immunohistochemistry) PMID:27568519; (TS20, immunohistochemistry) PMID:23103965
- Rarb (retinoic acid receptor, beta): (TS22, RNA in situ) PMID:10449983
- Epha4 (Eph receptor A4): (TS20, RNA in situ) PMID:27568519
- Hoxb5 (homeobox B5): (TS26, immunohistochemistry) PMID:8930688; (TS20, immunohistochemistry) PMID:23103965
- Plxna4 (plexin A4): (TS21, RNA in situ) PMID:15869472
- Foxb1 (forkhead box B1): (TS21, knock-in reporter) PMID:9136764
- Alcam (activated leukocyte cell adhesion molecule): (TS21, RNA in situ) PMID:23103965; (TS20, immunohistochemistry) PMID:23103965; 1 more
- Rxrg (retinoid X receptor gamma): (TS22, RNA in situ) PMID:10449983
- Gpr155 (G protein-coupled receptor 155): (TS28, RNA in situ) PMID:20537985
- Gal3st1 (galactose-3-O-sulfotransferase 1): (TS23, RT-PCR) PMID:14730700; (TS28, RT-PCR) PMID:14730700; 3 more
- Sox5 (SRY (sex determining region Y)-box 5): (TS20, immunohistochemistry) PMID:27568519; (TS20, immunohistochemistry) PMID:23103965
- Pou3f1 (POU domain, class 3, transcription factor 1): (TS20, immunohistochemistry) PMID:23103965; (TS22, immunohistochemistry) PMID:23103965; 3 more
- Kirrel1 (kirre like nephrin family adhesion molecule 1): (TS22, RNA in situ) PMID:39049046
- Lhx3 (LIM homeobox protein 3): (TS20, immunohistochemistry) PMID:23103965; (TS20, immunohistochemistry) PMID:27568519
- Rac1 (Rac family small GTPase 1): (TS21, western) PMID:34983065
- Hoxc4 (homeobox C4): (TS20, immunohistochemistry) PMID:23103965
- Mecom (MDS1 and EVI1 complex locus): (TS20, immunohistochemistry) PMID:27568519
- Egfr (epidermal growth factor receptor): (TS22, RT-PCR) PMID:11553295
- Tubb3 (tubulin, beta 3 class III): (TS26, immunohistochemistry) PMID:25176044
- Fgfr1 (fibroblast growth factor receptor 1): (TS27, RT-PCR) PMID:11553295; (TS22, RT-PCR) PMID:11553295; 1 more
- Fgfr2 (fibroblast growth factor receptor 2): (TS22, RT-PCR) PMID:11553295
- Sst (somatostatin): (TS28, RNA in situ) PMID:24027274
- Nefm (neurofilament, medium polypeptide): (TS26, immunohistochemistry) PMID:25176044
- Set (SET nuclear proto-oncogene): (TS26, RNA in situ) PMID:10847589
- Jun (Jun proto-oncogene, AP-1 transcription factor subunit): (TS21, western) PMID:34983065
- Cdc42 (cell division cycle 42): (TS21, western) PMID:34983065

Identifier: EMAPA:37049
Parent terms: is a spinal cord region
